# NKX1-2 (NK1 homeobox 2)

Organism: Homo sapiens
Source: ChEA3 tissue library, all tissues
Content: genes co-expressed with the factor in samples of this tissue

Co-expressed genes (300):
L1TD1, NPM1, VRTN, LIN28A, NODAL, NANOG, POLR3G, POU5F1, ANOS1, NANOGP8, USP44, ZSCAN10, NLGN4X, SLC16A1, RBPMS2, SEPHS1, C13orf42, MRS2, CYP2S1, H2AZ1, TERF1, TRIM71, ZFP42, EPHX3, ABHD12B,
EPHA1, TFAM, CLDN6, GPC4, PAICS, TMEM167A, SLC7A3, CRIPTO, SEMA6A, SSB, UGP2, HMGB3, PODXL, RCC2, DNMT3B, LRRK1, HHLA1, TENT5B, TBXT, NUDT15, PLA2G3, BZW1, PHC1, G3BP1, TMPO,
RPL39L, CNMD, SC5D, SERBP1, XRCC5, FZD7, CFAP95, RP11-240B13.2, MSH2, RRAS2, HSPA8, LIN28B, CRIPTO3, GTF2E1, ZNF587P1, PSAT1, EIF4E, JARID2, NDC1, NLN, SET, LARP7, KCNG3, CECR2, NPFFR2,
LOC102724560, NAE1, FRAS1, CD24, ADAMTS19, CSE1L, EIF1AX, HTR7, LRRN1, ZNF281, LARGE2, PRDM14, PPP2R1B, ERCC6L, HSPD1, TDRP, DPPA4, NUP54, DSCC1, LDHB, MAP4K3, ARID3B, AK4, STK26, HNRNPA2B1,
VASH2, GJA1, SINHCAF, DESI2, SUV39H2, HELLS, PLK4, HMGB1, ZNF93, ZWILCH, SRSF3, NUDCD1, GLDC, GULP1, IGF2BP1, MAD2L1, RAD51AP1, PFAS, PPAT, RFC3, ESRP1, BCAS2, CLN8, TEAD2, PARP1,
NAA50, RAN, AZIN1, XPO1, PRKCI, CTBP2, DCPH1, RP11-277E18.2, SALL2, PANK1, GINS1, BEND3, FGF4, CDC25A, ANKRD18CP, SKA3, LARS1, SALL3, PARPBP, EVX1, ZIC5, ZIC3, BCAT1, IDH1, GMNN,
SRSF1, BEND4, APELA, TCF7L1, IPO5, CTB-147C22.3, TIMCC, PUS7, QSER1, BNIP3P17, GCSH, DDX21, DCAF13, HMMR, CCNG1, MDN1, LRRCC1, FOXD3, KLRG2, NAA15, HLA-DPB2, SEPTIN10, MAD2L2, TXLNG, PSIP1,
F11R, NAP1L1, ABRACL, PHC1P1, NTS, PUM3, TCEAL8, G3BP2, SALL4, GAL, MOSPD1, PRDX3, CDC6, FOXH1, UNG, WDHD1, CCT8, SNRPN, GPR176, SLC39A10, CBS, CYCS, PPP1CC, ZNF146, LAPTM4B,
TMEM97, MIS18A, OSTC, HES3, AKIRIN1, AP1M2, PCNA, JADE1, PTGES3, PRDX1, DENR, HAUS6, PRPF40A, LRR1, SMARCC1, HSP90AB1, PTPRG, PSMA3, ZNF732, CDC123, PAK1IP1, MOB4, NASP, ACAT2, PSMA2,
HSPE1, UBE2N, PAWR, TRMT10C, ACLY, TEAD4, TRIM24, BMPR1A, RASL11B, BRIX1, GTF3C4, GABRB3, WWC2, B3GNT7, GGCT, HOMER1, VCL, IGF2BP3, HNRNPD, MGME1, HEATR1, NDUFAF4, ARMCX2, SALL1, TRIM28,
ASNS, SKIL, ZNF681, U2SURP, YES1, TMEM126B, RIF1, DSG2, AGPAT5, GDF3, SLC25A13, MTA3, NUP35, NR6A1, GET1P1, SSBP1, TTK, TCEA1, PSMA4, RPAP3, DDX18, USO1, ADH5, CPSF3, NUF2,
SNRPE, UBE2D3, SCGB3A2, DHX33, MIXL1, CCNE1, DIAPH2, RRP1B, AIF1L, ABCE1, SP5, KIF20B, GLRX3, SLC2A3, CASP3, JPT2, ATP11C, UBFD1, HNRNPM, CRIP3, PCDH1, NUFIP1, UGT3A2, MRPL3, HSD17B4
